Organism: Homo sapiens
Source: GenCC gene-disease validity submissions

Genes (1):
- DES (desmin): strong (autosomal dominant, Ambry Genetics); definitive (autosomal dominant, ClinGen) PMID:10430757 PMID:10591032; strong (autosomal dominant, Labcorp Genetics (formerly Invitae)) PMID:10430757 PMID:11728149; definitive (autosomal dominant, G2P) PMID:10430757 PMID:11728149; 1 more

Disease: dilated cardiomyopathy 1I
Identifier: MONDO:0011482
